Organism: Homo sapiens
Source: miEAA, GO Annotations indirect mature

microRNAs (127):
hsa-miR-4760-5p hsa-miR-623 hsa-miR-26b-5p hsa-miR-6513-5p hsa-miR-1908-5p hsa-miR-6833-3p hsa-miR-650 hsa-miR-1306-5p hsa-miR-6868-3p hsa-miR-6840-3p hsa-miR-2276-5p hsa-miR-6883-5p hsa-miR-3127-3p hsa-miR-3913-5p hsa-miR-211-5p hsa-miR-3689a-3p hsa-miR-425-5p hsa-miR-124-3p hsa-miR-335-5p hsa-miR-6741-3p hsa-miR-6788-5p hsa-miR-92a-3p hsa-miR-8061 hsa-miR-7106-5p hsa-miR-4723-3p
hsa-miR-4743-3p hsa-miR-600 hsa-miR-34b-3p hsa-miR-4695-5p hsa-miR-3122 hsa-miR-383-3p hsa-miR-3183 hsa-miR-199a-3p hsa-miR-450a-1-3p hsa-miR-26b-3p hsa-miR-3667-3p hsa-miR-30b-3p hsa-miR-3689b-3p hsa-miR-1273h-5p hsa-miR-5011-5p hsa-miR-6892-3p hsa-miR-29c-3p hsa-miR-6511a-5p hsa-miR-7110-3p hsa-miR-190a-3p hsa-miR-4659a-3p hsa-miR-5006-3p hsa-miR-1228-3p hsa-miR-5000-3p hsa-miR-4469
hsa-miR-4659b-3p hsa-miR-5088-3p hsa-miR-2467-3p hsa-miR-29b-3p hsa-miR-153-5p hsa-miR-615-3p hsa-miR-30c-1-3p hsa-miR-6871-3p hsa-miR-7161-5p hsa-miR-130b-5p hsa-miR-4685-3p hsa-miR-4755-5p hsa-miR-6785-5p hsa-miR-4667-3p hsa-miR-5683 hsa-miR-6832-3p hsa-miR-6873-3p hsa-miR-6756-3p hsa-miR-4287 hsa-miR-377-5p hsa-miR-6845-3p hsa-miR-6086 hsa-miR-642a-5p hsa-miR-2116-5p hsa-miR-30c-2-3p
hsa-miR-548u hsa-miR-1470 hsa-miR-204-5p hsa-miR-6089 hsa-miR-4517 hsa-miR-6875-3p hsa-miR-149-3p hsa-miR-6769b-3p hsa-miR-942-5p hsa-miR-4257 hsa-miR-6134 hsa-miR-3612 hsa-miR-7111-3p hsa-miR-4753-3p hsa-miR-4279 hsa-miR-29a-3p hsa-miR-6780a-5p hsa-miR-1827 hsa-miR-128-3p hsa-miR-4524b-3p hsa-miR-654-5p hsa-miR-5682 hsa-miR-6817-3p hsa-miR-1288-5p hsa-miR-4536-5p
hsa-miR-660-3p hsa-miR-3689c hsa-miR-3117-5p hsa-miR-6888-3p hsa-miR-1277-5p hsa-miR-199a-5p hsa-miR-4778-5p hsa-miR-887-5p hsa-miR-6809-3p hsa-miR-4768-5p hsa-miR-129-5p hsa-miR-6867-3p hsa-miR-4700-3p hsa-miR-1-3p hsa-miR-6779-5p hsa-miR-541-3p hsa-miR-192-3p hsa-miR-1910-3p hsa-miR-6734-3p hsa-miR-6799-5p hsa-miR-4728-5p hsa-miR-7977 hsa-miR-31-3p hsa-miR-1197 hsa-miR-665
hsa-miR-4436a hsa-miR-7113-3p

microRNA set: regulation of cholesterol metabolic process (GO:0090181)
